GO term: vacuole organization
Species: Nakaseomyces glabratus CBS 138
Database: Gene Ontology annotations
Description: A process that is carried out at the cellular level which results in the assembly, arrangement of constituent parts, or disassembly of a vacuole.
Identifier: GO:0007033
Synonyms: vacuole organisation
Parent terms: is a organelle organization
Child terms with annotated genes: lytic vacuole organization (1); vacuole fusion (4); autophagosome organization (1)
Aspect: biological process
Evidence codes: IEA electronic annotation

Genes annotated directly (3):
- CAGL0A04675g: acts upstream of or within, IEA
- CAGL0K08228g: acts upstream of or within, IEA
- CAGL0B03619g: acts upstream of or within, IEA

Further genes annotated to more specific terms (6):
- ATG11 (autophagy protein ATG11)
- CAGL0C02453g
- CAGL0E02607g
- CAGL0I07095g
- CAGL0L02211g
- VPS1 (dynamin-like GTPase VPS1)
